# positive regulation of blood coagulation (GO:0030194)

Organism: Mus musculus
Source: miEAA, GO Annotations indirect mature

microRNAs (45):
mmu-let-7b-5p, mmu-let-7e-5p, mmu-miR-1187, mmu-miR-125b-2-3p, mmu-miR-136-5p, mmu-miR-150-5p, mmu-miR-17-5p, mmu-miR-181a-5p, mmu-miR-1894-3p, mmu-miR-1943-5p, mmu-miR-1970, mmu-miR-1971, mmu-miR-1981-5p, mmu-miR-19b-3p, mmu-miR-201-5p, mmu-miR-223-3p, mmu-miR-224-5p, mmu-miR-29a-3p, mmu-miR-301b-3p, mmu-miR-30a-5p, mmu-miR-30b-5p, mmu-miR-30c-5p, mmu-miR-30d-5p, mmu-miR-30e-5p, mmu-miR-3110-5p,
mmu-miR-320-3p, mmu-miR-324-3p, mmu-miR-329-3p, mmu-miR-3470b, mmu-miR-362-3p, mmu-miR-362-5p, mmu-miR-384-5p, mmu-miR-466a-5p, mmu-miR-466e-5p, mmu-miR-466f-3p, mmu-miR-466p-5p, mmu-miR-467f, mmu-miR-5125, mmu-miR-5127, mmu-miR-568, mmu-miR-590-3p, mmu-miR-599, mmu-miR-669f-3p, mmu-miR-875-3p, mmu-miR-93-5p
